Organism: Mus musculus
Source: Alliance of Genome Resources disease annotations
Evidence codes: IEA electronic annotation

Associated genes (1):
- B9d2 (B9 protein domain 2): implicated via orthology, IEA based on B9D2 (Hsa)

Disease: Meckel syndrome 10
A Meckel syndrome that has material basis in homozygous or compound heterozygous mutation in the B9D2 gene on chromosome 19q13.
Identifier: DOID:0061295
Synonyms: Meckel syndrome, type 10; MKS10
Parent terms: is a autosomal recessive disease; is a Joubert syndrome; is a Meckel syndrome
